Organism: Homo sapiens
Source: Harmonizome dataset Sanger Dependency Map Cancer Cell Line Proteomics
Set type: cell line
Association: gene-cell line associations by differential expression of genes across cell lines
Measurement: protein expression by mass spectrometry

Higher abundance (97):
- MRPL17 (mitochondrial ribosomal protein L17)
- APOOL (apolipoprotein O like)
- GUF1 (GTP binding elongation factor GUF1)
- UBIAD1 (UbiA prenyltransferase domain containing 1)
- AKAP8 (A-kinase anchoring protein 8)
- GCDH (glutaryl-CoA dehydrogenase)
- OXA1L (OXA1L mitochondrial inner membrane insertase)
- MRPL15 (mitochondrial ribosomal protein L15)
- RAB39A (RAB39A, member RAS oncogene family)
- PEX14 (peroxisomal biogenesis factor 14)
- COLGALT2 (collagen beta(1-O)galactosyltransferase 2)
- PALM3 (paralemmin 3)
- LYPLA1 (lysophospholipase 1)
- HMGA1 (high mobility group AT-hook 1)
- SNAPC4 (small nuclear RNA activating complex polypeptide 4)
- NDUFAF7 (NADH:ubiquinone oxidoreductase complex assembly factor 7)
- MRPL13 (mitochondrial ribosomal protein L13)
- TMEM131 (transmembrane protein 131)
- PUM3 (pumilio RNA binding family member 3)
- FUT8 (fucosyltransferase 8)
- SPICE1 (spindle and centriole associated protein 1)
- MRPL50 (mitochondrial ribosomal protein L50)
- EXOSC7 (exosome component 7)
- FKBP8 (FKBP prolyl isomerase 8)
- MYH1 (myosin heavy chain 1)
- RAB8A (RAB8A, member RAS oncogene family)
- EPB41L2 (erythrocyte membrane protein band 4.1 like 2)
- IL18 (interleukin 18)
- RANBP9 (RAN binding protein 9)
- ATP13A3 (ATPase 13A3)
- SLC35B2 (solute carrier family 35 member B2)
- MTERF3 (mitochondrial transcription termination factor 3)
- PNO1 (partner of NOB1 homolog)
- DDX28 (DEAD-box helicase 28)
- ABCB7 (ATP binding cassette subfamily B member 7)
- MRPL23 (mitochondrial ribosomal protein L23)
- MRPS18A (mitochondrial ribosomal protein S18A)
- RRAS2 (RAS related 2)
- NBR1 (NBR1 autophagy cargo receptor)
- HNRNPH2 (heterogeneous nuclear ribonucleoprotein H2)
- TMEM70 (transmembrane protein 70)
- MRPL1 (mitochondrial ribosomal protein L1)
- DCP1A (decapping mRNA 1A)
- BST2 (bone marrow stromal cell antigen 2)
- ATAD3A (ATPase family AAA domain containing 3A)
- POP1 (POP1 ribonuclease P/MRP subunit)
- LOC101929355
- HOMER3 (homer scaffold protein 3)
- SCCPDH (saccharopine dehydrogenase (putative))
- PTPN1 (protein tyrosine phosphatase non-receptor type 1)
- GTPBP3 (GTP binding protein 3, mitochondrial)
- TECR (trans-2,3-enoyl-CoA reductase)
- ITCH (itchy E3 ubiquitin protein ligase)
- RNY3P2 (RNY3 pseudogene 2)
- CDKAL1 (CDKAL1 threonylcarbamoyladenosine tRNA methylthiotransferase)
- MRPL19 (mitochondrial ribosomal protein L19)
- MCTS1 (MCTS1 re-initiation and release factor)
- ATP2C1 (ATPase secretory pathway Ca2+ transporting 1)
- KIF5C (kinesin family member 5C)
- PRKCSH (PRKCSH beta subunit of glucosidase II)
- VAMP7 (vesicle associated membrane protein 7)
- MRPL55 (mitochondrial ribosomal protein L55)
- SLC25A22 (solute carrier family 25 member 22)
- ERCC4 (ERCC excision repair 4, endonuclease catalytic subunit)
- AKAP8L (A-kinase anchoring protein 8 like)
- MRPL48 (mitochondrial ribosomal protein L48)
- MBD2 (methyl-CpG binding domain protein 2)
- GADD45GIP1 (GADD45G interacting protein 1)
- MFN2 (mitofusin 2)
- TMEM205 (transmembrane protein 205)
- COLGALT1 (collagen beta(1-O)galactosyltransferase 1)
- LAS1L (LAS1 like ribosome biogenesis factor)
- PYM1 (PYM1 exon junction complex associated factor)
- RANBP6 (RAN binding protein 6)
- MRPL4 (mitochondrial ribosomal protein L4)
- LOC105378547
- PI4KA (phosphatidylinositol 4-kinase alpha)
- MRPL2 (mitochondrial ribosomal protein L2)
- CSNK1D (casein kinase 1 delta)
- MRTO4 (MRT4 homolog, ribosome maturation factor)
- ATP13A1 (ATPase 13A1)
- JUNB (JunB proto-oncogene, AP-1 transcription factor subunit)
- SERINC1 (serine incorporator 1)
- RASA1 (RAS p21 protein activator 1)
- RBM12B (RNA binding motif protein 12B)
- UBA52 (ubiquitin A-52 residue ribosomal protein fusion product 1)
- ARMCX4 (armadillo repeat containing X-linked 4)
- DENND5B (DENN domain containing 5B)
- SNX15 (sorting nexin 15)
- RSRC1 (arginine and serine rich coiled-coil 1)
- ECSIT (ECSIT signaling integrator)
- BRD3 (bromodomain containing 3)
- STX10 (syntaxin 10)
- CIZ1 (CDKN1A interacting zinc finger protein 1)
- WIZ (WIZ zinc finger)
- OTUD7B (OTU deubiquitinase 7B)
- SIM2 (SIM bHLH transcription factor 2)

Lower abundance (98):
HMBS NRF1 MTMR14 TSC22D4 HDDC2 ZNF800 PLAUR UBE2D3 PKN2 NEK5 FERMT2 CXADR SCRN2 BACC1 C1orf52 DBI RBBP7 ALDH9A1 ZWILCH PCBD2 ZNF106 METTL16 TYMS NLGN1 TRIM28
SSU72 PRPF38B GTPBP6 MON2 EPHA1 RRP1B TPRN MED6 BTK PUS7 SCAMP3 DLGAP5 TTI1 COL17A1 POLR2K ANP32E ARHGAP8 INTS3 PADI2 SLC12A4 PPIE METAP2 SRPK2 DOHH ROBO1
NSUN5 SMAP1 MAP7D3 HDAC1 AKR1C3 OARD1 CDYL GCA MLH1 LUZP1 IRF2BP2 KIAA1217 APLP2 PET100 DCAF7 LOC100128898 POLR2D PPIG NUP210 TSLIG3B RBFOX2 C3 ANAPC5 ASPA NOL3
GIGYF2 QRICH1 TRUB1 DDX19A MORC2 EDIL3 SNX5 SERF2 TOR1B UBQLN1 C5orf22 BAG2 VKORC1L1 MEPCE TLE3 ATP6V1H NHLRC2 CFAP20 KIF18A PDCL NCS1 SHC1 FOXK2

Gene list: HTC-C3
cell line derived from Thyroid Gland Carcinoma Metastasis (Cell Model Passports, SIDM00496)
Link: https://cellmodelpassports.sanger.ac.uk/passports/SIDM00496
